Organism: Mus musculus
Source: Alliance of Genome Resources curated wild-type expression
Aspect: anatomical structure

Genes expressed here (7):
- Cdh2 (cadherin 2): (TS23, RNA in situ) PMID:21267068
- Hoxa5 (homeobox A5): (TS20, RNA in situ) PMID:9603431; (TS20, RNA in situ) PMID:1976088
- Hoxc10 (homeobox C10): (TS20, RNA in situ) PMID:9242489
- Hoxc5 (homeobox C5): (TS20, RNA in situ) PMID:1976088
- Hoxc9 (homeobox C9): (TS20, RNA in situ) PMID:9242489
- Hoxd8 (homeobox D8): (TS20, RNA in situ) PMID:1982431
- Pax1 (paired box 1): (TS20, RNA in situ) PMID:8625838

Structure: L2 vertebral cartilage condensation
Identifier: EMAPA:19382
Parent terms: is a lumbar vertebral cartilage condensation
